# AS11

Organism: Caenorhabditis elegans
Source: Alliance of Genome Resources curated wild-type expression

Ventral cord motor neuron, innervates dorsal muscles, no ventral counterpart

Genes expressed here (35):
- ceh-58 (Homeobox domain-containing protein): (L4 larva Ce, expression assay) PMID:32814896
- unc-55 (Nuclear hormone receptor unc-55): (Nematoda Life Stage, in situ reporter) PMID:23376536
- ace-2 (Carboxylic ester hydrolase): (Nematoda Life Stage, in situ reporter) PMID:26705699
- avr-15 (Ig-like domain-containing protein;Neurotransmitter-gated ion-channel transmembrane domain-containing protein): (L3 larva Ce, in situ reporter) PMID:28677525; (L4 larva Ce, in situ reporter) PMID:28677525; 1 more
- unc-17 (Vesicular acetylcholine transporter unc-17): (Nematoda Life Stage, in situ reporter) PMID:26705699
- ceh-41 (Homeobox domain-containing protein): (L4 larva Ce, in situ reporter) PMID:32814896
- nsy-7 (Transcription factor nsy-7): (L4 larva Ce, in situ reporter) PMID:32814896
- zag-1 (Zinc finger E-box-binding homeobox protein zag-1): (L4 larva Ce, in situ reporter) PMID:32814896
- nmgp-1 (Neuronal Membrane GlycoProtein): (adult hermaphrodite Ce, in situ reporter) PMID:34816431
- ceh-89 (Homeodomain-only protein): (L4 larva Ce, expression assay) PMID:32814896
- ceh-100 (Homeobox domain-containing protein): (L4 larva Ce, expression assay) PMID:32814896
- zfh-2 (Zinc Finger and Homeobox;Zinc finger homeobox protein 4;Zinc finger protein): (L4 larva Ce, expression assay) PMID:32814896
- ceh-44 (Homeobox protein cut-like ceh-44): (L4 larva Ce, expression assay) PMID:32814896
- ceh-48 (One cut domain family member): (L4 larva Ce, in situ reporter) PMID:32814896
- unc-8 (Degenerin unc-8): (Nematoda Life Stage, in situ reporter) PMID:33378642
- cho-1 (High-affinity choline transporter 1): (Nematoda Life Stage, in situ reporter) PMID:26705699
- ceh-74 (Homeobox domain-containing protein): (L4 larva Ce, in situ reporter) PMID:32814896
- ceh-30 (Homeobox protein ceh-30): (L4 larva Ce, in situ reporter) PMID:32814896
- unc-4 (Homeobox protein unc-4): (L4 larva Ce, expression assay) PMID:32814896
- unc-42 (Homeobox protein unc-42): (Nematoda Life Stage, immunohistochemistry) PMID:10207148
- flp-7 (TPMQRSSMVRF-amide 2): (Nematoda Life Stage, in situ reporter) PMID:33378642
- vab-3 (Paired box protein 6 homolog): (L4 larva Ce, in situ reporter) PMID:32814896
- mab-5 (Homeobox protein mab-5): (Nematoda Life Stage, in situ reporter) PMID:35226663
- ceh-82 (Homeobox domain-containing protein): (L4 larva Ce, in situ reporter) PMID:32814896
- lin-29 (C2H2-type domain-containing protein;Zinc finger transcription factor lin-29): (Nematoda Life Stage, immunohistochemistry) PMID:9986728
- ceh-20 (Homeobox protein ceh-20): (L4 larva Ce, expression assay) PMID:32814896
- ceh-21 (Homeobox protein ceh-21): (L4 larva Ce, in situ reporter) PMID:32814896
- ceh-38 (Homeobox protein ceh-38;One cut domain family member): (L4 larva Ce, in situ reporter) PMID:32814896
- ceh-88 (Homeobox domain-containing protein): (L4 larva Ce, in situ reporter) PMID:32814896
- lin-41 (Protein lin-41): (Nematoda Life Stage, expression assay) PMID:35622497
- ceh-39 (Homeobox protein ceh-39): (L4 larva Ce, in situ reporter) PMID:32814896
- sng-1 (Synaptogyrin homolog 1): (Nematoda Life Stage, in situ reporter) PMID:21689733
- unc-53 (Adapter protein unc-53;Calponin-homology (CH) domain-containing protein): (Nematoda Life Stage, in situ reporter) PMID:12091307
- ceh-18 (Homeobox protein ceh-18;POU domain protein): (L4 larva Ce, in situ reporter) PMID:32814896
- unc-62 (Homeobox protein unc-62): (L4 larva Ce, in situ reporter) PMID:32814896

Identifier: WBbt:0003905
Parent terms: is a AS neuron; is a preanal ganglion neuron
